# AMP-activated protein kinase activity

Organism: Homo sapiens
Source: Gene Ontology annotations
Aspect: molecular function
Evidence codes: IDA direct assay; IEA electronic annotation; ISS sequence or structural similarity; NAS non-traceable author statement; TAS traceable author statement

Catalysis of the reaction: ATP + a protein = ADP + a phosphoprotein. This reaction requires the presence of AMP.

Genes annotated directly (6):
- PRKAG1 (protein kinase AMP-activated non-catalytic subunit gamma 1): contributes to, IEA
- PRKAB2 (protein kinase AMP-activated non-catalytic subunit beta 2): contributes to, IDA PMID:21399626
- PRKAG2 (protein kinase AMP-activated non-catalytic subunit gamma 2): contributes to, IEA
- PRKAA1 (protein kinase AMP-activated catalytic subunit alpha 1): enables, IDA (part of cellular response to glucose starvation; part of negative regulation of TORC1 signaling; has input TSC2; directly positively regulates GTPase activator activity) PMID:14651849; IDA (part of cellular response to glucose starvation; part of negative regulation of TORC1 signaling; has input TSC2) PMID:14651849; IDA PMID:18439900; TAS PMID:21768291; 9 more
- PRKAA2 (protein kinase AMP-activated catalytic subunit alpha 2): enables, IDA (part of cellular response to glucose starvation; part of negative regulation of TORC1 signaling; has input TSC2; directly positively regulates GTPase activator activity) PMID:14651849; IDA PMID:18439900; IDA (has input OGT) PMID:24563466; IDA (part of cellular response to glucose starvation; part of negative regulation of TORC1 signaling; has input WDR24) PMID:36732624; 6 more
- PRKAG3 (protein kinase AMP-activated non-catalytic subunit gamma 3): contributes to, IEA | enables, TAS PMID:10698692

Complexes and other annotated entities (5):
- AMPK complex, alpha2-beta2-gamma3 variant: enables, IDA PMID:25412657
- AMPK complex, alpha1-beta2-gamma1 variant: enables, IDA PMID:25412657
- AMPK complex, alpha2-beta1-gamma1 variant: enables, NAS PMID:9693118
- AMPK complex, alpha2-beta2-gamma1 variant: enables, IDA PMID:29657085
- AMPK complex, alpha1-beta1-gamma1 variant: enables, IDA PMID:30478170

Identifier: GO:0004679
Synonyms: 5'-AMP-activated protein kinase activity; protein kinase A activity
Parent terms: is a protein serine/threonine kinase activity
